Set: PE(22:6(4Z,7Z,10Z,13Z,16Z,19Z)/22:6(4Z,7Z,10Z,13Z,16Z,19Z))
Species: Homo sapiens
Database: Harmonizome dataset HMDB Metabolites of Enzymes
Link: http://www.hmdb.ca/metabolites/HMDB09705
Set type: metabolite
Association: protein-metabolite associations by manual literature curation
Measurement: association by literature curation

Genes (42):
- ABHD4 (abhydrolase domain containing 4, N-acyl phospholipase B)
- ATP10A (ATPase phospholipid transporting 10A (putative))
- ATP10B (ATPase phospholipid transporting 10B (putative))
- ATP10D (ATPase phospholipid transporting 10D (putative))
- ATP11A (ATPase phospholipid transporting 11A)
- ATP11B (ATPase phospholipid transporting 11B (putative))
- ATP11C (ATPase phospholipid transporting 11C (ATP11C blood group))
- ATP8A1 (ATPase phospholipid transporting 8A1)
- ATP8A2 (ATPase phospholipid transporting 8A2)
- ATP8B1 (ATPase phospholipid transporting 8B1)
- ATP8B2 (ATPase phospholipid transporting 8B2)
- ATP8B3 (ATPase phospholipid transporting 8B3)
- ATP8B4 (ATPase phospholipid transporting 8B4 (putative))
- ATP9A (ATPase phospholipid transporting 9A)
- CEPT1 (choline/ethanolamine phosphotransferase 1)
- NAPEPLD (N-acyl phosphatidylethanolamine phospholipase D)
- PEBP1 (phosphatidylethanolamine binding protein 1)
- PEBP4 (phosphatidylethanolamine binding protein 4)
- PEMT (phosphatidylethanolamine N-methyltransferase)
- PISD (phosphatidylserine decarboxylase)
- PLA2G10 (phospholipase A2 group X)
- PLA2G12B (phospholipase A2 group XIIB)
- PLA2G1B (phospholipase A2 group IB)
- PLA2G2D (phospholipase A2 group IID)
- PLA2G2E (phospholipase A2 group IIE)
- PLA2G2F (phospholipase A2 group IIF)
- PLA2G3 (phospholipase A2 group III)
- PLA2G4A (phospholipase A2 group IVA)
- PLA2G4B (phospholipase A2 group IVB)
- PLA2G5 (phospholipase A2 group V)
- PLA2G6 (phospholipase A2 group VI)
- PLD1 (phospholipase D1)
- PLD2 (phospholipase D2)
- PLD3 (phospholipase D family member 3)
- PLD4 (phospholipase D family member 4)
- PLSCR1 (phospholipid scramblase 1)
- PLSCR2 (phospholipid scramblase 2)
- PLSCR3 (phospholipid scramblase 3)
- PLSCR4 (phospholipid scramblase 4)
- PLSCR5 (phospholipid scramblase family member 5)
- PLTP (phospholipid transfer protein)
- SELENOI (selenoprotein I)
